# Hermansky-Pudlak syndrome 7

Organism: Rattus norvegicus
Source: Rat Genome Database disease ontology annotations
Evidence codes: ISO sequence orthology; ISS sequence or structural similarity

A Hermansky-Pudlak syndrome that has material basis in homozygous mutation in the DTNBP1 gene on chromosome 6p22.3.

Genes annotated directly (1):
- Dtnbp1 (dystrobrevin binding protein 1): ISO from OMIM; ISO from ClinVar PMID:12923531; ISS from MouseDO

Identifier: DOID:0060545
Synonyms: DTNBP1-RELATED CONDITION; HPS7
Parent terms: is a Hermansky-Pudlak syndrome
